# posterior outer longitudinal muscle right

Organism: Caenorhabditis elegans
Source: Alliance of Genome Resources curated wild-type expression

Posterior outer longitudinal male muscle

Genes expressed here (1):
- unc-45 (UNC-45/Cro1/She4 central domain-containing protein): (Nematoda Life Stage, in situ reporter) PMID:10648570

Identifier: WBbt:0003786
Parent terms: is a outer logitudinal muscle
